Organism: Mus musculus
Source: miEAA, miRTarBase mature

microRNAs (14):
mmu-miR-145a-5p, mmu-miR-199a-5p, mmu-miR-224-5p, mmu-miR-3059-5p, mmu-miR-3082-5p, mmu-miR-329-3p, mmu-miR-362-3p, mmu-miR-466f-3p, mmu-miR-466i-3p, mmu-miR-466m-3p, mmu-miR-466o-3p, mmu-miR-743a-3p, mmu-miR-743b-3p, mmu-miR-7b-5p

microRNA set: Dusp18
